Organism: Homo sapiens
Source: Harmonizome dataset Pathway Commons Protein-Protein Interactions
Set type: interacting protein
Association: protein-protein associations from low-throughput or high-throughput protein-protein interaction data
Measurement: association by data aggregation

Genes (868):
ABI1, ABR, ACAP2, ACOT11, ACSF2, ACTB, ACTN4, ADAM10, ADRM1, AGK, AHNAK, AIDA, AKT1S1, ALB, ALDOA, ANAPC7, ANGPT2, ANKAR, ANKFY1, ANKRD11, ANXA1, ANXA11, ANXA2, ANXA3, ANXA4,
ANXA5, ANXA6, ANXA7, ANXA9, AP1G1, AP1M2, AP1S1, AP2A1, AP2A2, AP2B1, AP2M1, AP3B1, AP3D1, AP3M1, AP3S1, APPL2, ARAF, ARAP1, ARAP3, ARCN1, ARF1, ARF4, ARF6, ARFGEF1, ARFGEF2,
ARFRP1, ARHGAP1, ARHGAP17, ARHGAP18, ARHGAP35, ARHGAP8, ARHGEF1, ARHGEF10L, ARHGEF2, ARHGEF26, ARL1, ARL15, ARL2, ARL5A, ARL6IP1, ARL8A, ARL8B, ASAH1, ASPH, ASPSCR1, ATG3, ATG5, ATG7, ATM, ATP1A1,
ATP5F1A, ATP6V0C, ATP6V0D1, ATP6V1A, ATP6V1B2, ATP6V1C1, ATP6V1C2, ATP6V1D, ATP6V1E1, ATP6V1G1, ATP6V1G2, ATP6V1H, ATR, BAIAP2, BAZ1A, BAZ1B, BCAP29, BCAP31, BCCIP, BCKDK, BET1, BIN1, BLOC1S1, BLOC1S2, BLOC1S4,
BLOC1S5, BLOC1S6, BNIP1, BOLA2, BPNT1, BRSK1, BRSK2, CAB39L, CACYBP, CADPS2, CALB1, CALCOCO2, CALM1, CALR, CALU, CANX, CASK, CCDC50, CCND1, CDC23, CDC37, CDC42, CDC42BPB, CDC42BPG, CDC42SE2,
CDC5L, CDIPT, CDK1, CDK11A, CDK4, CDK5, CENPV, CEP290, CFL1, CHD3, CHD4, CHEK1, CHMP1A, CHMP1B, CHMP2A, CHMP5, CHMP6, CHP1, CIB1, CISD2, CKAP5, CKB, CKM, CKMT1A, CLASP2,
CLCN7, CLN5, CLPB, CLTA, CLTC, CNN2, CNPY3, CNTNAP2, COG3, COG4, COG5, COMMD3, COPB1, COPB2, COPE, COPG1, COPZ1, CPLX1, CPNE1, CPNE3, CRISPLD2, CSNK1A1, CSNK1D, CSNK2A2, CTNNB1,
CTNND1, CTSA, CUL2, CUX1, DCD, DCTN2, DCTN3, DDAH1, DGKK, DGKQ, DIAPH1, DIDO1, DNAJA1, DNM1, DNM1L, DNM2, DNMBP, DOCK1, DOCK5, DOCK6, DOP1B, DPYSL2, DRC4, DSG1, DSP,
DST, DTD1, DTNBP1, DUSP3, DYNC1H1, DYNC1I2, DYNC1LI1, DYNC1LI2, DYNLL1, DYNLRB1, EBLN2, ECH1, ECSIT, EEF1A1, EGFR, EHD1, EHD4, EIF2B1, EIF2B2, EIF2B3, EIF2B4, EIF2B5, EIF2D, EIF5A, ELMO3,
EMD, ENO3, EPB41L2, EPB41L5, EPHA2, EPHB2, EPS8, EPS8L2, EPS8L3, ERBB3, ERBIN, ERC2, ERGIC1, ERGIC2, ERGIC3, ERLIN1, ERLIN2, EXOC1, EXOC2, EXOC3, EXOC4, EXOC5, EXOC6, EXOC7, EXOC8,
EXPH5, FAR1, FBXO2, FERMT1, FGD3, FGD4, FH, FIG4, FKBP5, FLG2, FLII, FLNA, FLNB, FLNC, FLOT1, FNBP1L, FRMPD3, FSCN1, FYCO1, GAA, GADD45GIP1, GALC, GAPDH, GAPVD1, GBA1,
GBF1, GDI1, GDI2, GEMIN2, GEMIN4, GIGYF2, GLYR1, GM2A, GNA11, GNAI1, GNAI2, GNAI3, GNAQ, GNAS, GNB1, GOLGA7, GOLIM4, GOLPH3, GOLPH3L, GOLT1B, GOPC, GOSR1, GOSR2, GPC4, GPRC5A,
GRB10, GRB2, GRIPAP1, GRTP1, GSK3B, GSTM1, GTPBP1, GUK1, HADHA, HADHB, HAUS1, HAUS3, HAX1, HBA2, HCFC1, HGS, HIP1, HIP1R, HIRIP3, HLA-B, HLA-C, HNRNPA2B1, HNRNPF, HOOK1, HOOK2,
HRNR, HSP90AA1, HSPA1B, HSPA5, HSPA6, HSPA8, HSPA9, HSPB1, HTT, IGHG1, ILK, ILKAP, IPCEF1, IPO5, IQCB1, IQGAP1, IQGAP2, IQGAP3, IRF9, IST1, ITGA11, ITPK1, JAK1, KHDRBS1, KIF11,
KIF1A, KIF20B, KIF23, KIF2A, KIF4A, KIF5B, KIFC1, KLC1, KLC2, KLC4, KNTC1, LAMP1, LAMP2, LAMTOR3, LANCL1, LDHAL6A, LEMD3, LGMN, LGR5, LIMS1, LIN7C, LMO7, LOX, LPCAT2, LRBA,
LRCH4, LRP10, LSG1, LTN1, LYN, MAD2L1, MAG, MAP1B, MAP1S, MAP2K2, MAP2K3, MAP2K4, MAPK1, MAPK13, MAPK14, MAPK3, MAPK7, MAPK8, MAPK8IP3, MAPKAPK2, MAPKAPK3, MAPRE1, MARK2, MARK4, MCM2,
MDH1, MOB1B, MOB4, MON2, MOSPD2, MRPL16, MSR1, MTOR, MVB12A, MVP, MYH9, MYO1C, MYO6, MYO7B, MYOF, NAAA, NAGLU, NAP1L1, NAPA, NAPG, NCAPG, NCSTN, NEDD1, NEFM, NEK6,
NEK9, NEU1, NF1, NF2, NIBAN2, NKIRAS2, NRAS, NRBP1, NRF1, NSF, NSMCE3, NUDC, NUDT3, NUP188, NUP50, OSBP, OSBPL10, OSBPL11, OSBPL3, OSBPL8, OXCT1, OXSR1, PACSIN2, PAFAH1B1, PCP4,
PCP4L1, PCTP, PCYOX1, PDCD4, PDCD6, PDCD6IP, PDS5A, PDS5B, PDZD8, PEA15, PEBP1, PFDN2, PGAM1, PGAM5, PGD, PGK1, PHB1, PHB2, PHLDA2, PHLDA3, PICK1, PIK3C2B, PIK3R1, PIK3R4, PIN1,
PITPNA, PITPNB, PITPNM1, PKN2, PLA2G4A, PLA2G4B, PLEC, PLEK2, PLEKHA1, PLEKHA2, PLEKHA5, PLEKHA7, PLEKHF2, PLEKHG3, PLEKHH1, PLIN3, PLS1, PMF1, PPM1A, PPM1B, PPP1CA, PPP1CB, PPP1R7, PPP1R9B, PPP2CA,
PPP2R1B, PPP2R2A, PPP3R1, PPP4R3A, PPP5C, PPT1, PRAF2, PRDX1, PRKAA1, PRKAA2, PRKAB1, PRKAB2, PRKACA, PRKAG1, PRKAG2, PRKAG3, PRKAR2A, PRKCD, PRKDC, PSAP, PSEN1, PSMA1, PSMA2, PSMA3, PSMA4,
PSMA5, PSMA6, PSMA7, PSMB1, PSMB2, PSMB3, PSMB5, PSMB6, PSMB7, PTK2, PTK2B, PTP4A1, PTPN1, PTPN11, PTPN6, PTPN9, QDPR, RAB10, RAB11B, RAB13, RAB14, RAB17, RAB18, RAB19, RAB1A,
RAB1B, RAB20, RAB21, RAB23, RAB25, RAB2A, RAB33B, RAB35, RAB3C, RAB3GAP1, RAB3GAP2, RAB43, RAB5A, RAB5B, RAB5C, RAB6A, RAB7A, RAB8A, RAB9A, RABAC1, RABEP1, RABL2A, RABL3, RABL6, RAC1,
RACGAP1, RACK1, RAD51, RALA, RALB, RAN, RANBP1, RANBP17, RANGAP1, RAP1A, RAP1GDS1, RAP2B, RAPGEF4, RASL11A, RB1, RBX1, RCN2, REPS1, RHEB, RHOA, RHOF, RHOG, RHOT1, RHOT2, RIC8A,
RIF1, RIMS1, RIN1, RINT1, RMND1, RNH1, ROCK1, RPAP3, RPS6KA1, RPS6KA3, RPS6KA4, RPS6KA5, RRAS, RRAS2, RRBP1, RSF1, RSL1D1, RSU1, RTN3, RUFY1, SACM1L, SAR1A, SCAMP1, SCAMP2, SCAMP3,
SCAMP4, SCARB2, SCFD1, SCFD2, SCP2, SCYL1, SDF4, SEC16A, SEC22B, SEC23A, SEC31A, SEC61A1, SEC61B, SEC61G, SEL1L, SELENBP1, SEPTIN10, SEPTIN11, SEPTIN14, SEPTIN2, SEPTIN7, SEPTIN8, SEPTIN9, SERPINH1, SFT2D2,
SFT2D3, SGK3, SGPL1, SH2D3A, SH3BGRL2, SH3BP1, SH3GL2, SH3GLB1, SH3GLB2, SHB, SHD, SIGMAR1, SIK1, SIK2, SIK3, SKP1, SLC25A3, SLC25A33, SLC30A9, SLC5A3, SMAD2, SMAD4, SMARCA4, SMARCC1, SMC1A,
SMC2, SMC3, SMC4, SMN2, SNAP23, SNAP29, SNAPIN, SNF8, SNPH, SNTB2, SNX1, SNX12, SNX13, SNX14, SNX15, SNX17, SNX2, SNX27, SNX3, SNX4, SNX5, SNX6, SNX7, SNX8, SNX9,
SPATA24, SPC25, SPECC1L, SPTBN1, SQOR, STAG1, STAM, STAMBPL1, STARD10, STARD5, STARD7, STAT1, STAT3, STAT5A, STAT5B, STAT6, STEAP3, STK11, STK25, STK38, STK39, STOML2, STRADA, STRADB, STX12,
STX16, STX17, STX18, STX3, STX4, STX5, STX7, STXBP1, STXBP2, STXBP3, SVOPL, SWAP70, SYK, SYN2, SYNE2, SYNJ2BP, TAGLN2, TAOK1, TAOK3, TAP1, TAP2, TBC1D1, TBC1D10B, TBC1D15, TBC1D17,
TBC1D4, TBC1D9B, TEC, TELO2, TFRC, TGFBRAP1, THBS1, TIMM13, TJP1, TJP2, TLN1, TLN2, TM9SF1, TMED1, TMED10, TNFAIP8, TNK1, TOM1, TP53BP2, TPI1, TPX2, TRAPPC3, TRAPPC4, TRAPPC5, TRIM21,
TRIM24, TRIM28, TRRAP, TSC1, TSG101, TTC19, TTI1, TUBA1A, TUBA1B, TUBA1C, TUBA4A, TUBA4B, TUBB, TUBB2A, TUBB3, TUBB4B, TUBB6, TUBB8, TUBGCP2, TWF2, TXLNA, TXLNG, UBC, UBE2K, UBE2V1,
UBE3B, UCHL1, UCHL3, UHRF1, ULK3, UNC93B1, URGCP, USE1, USH1C, USO1, USP11, USP8, USP9X, VAC14, VAMP2, VAMP3, VAMP7, VAMP8, VAPA, VAPB, VASP, VAV2, VCP, VHL, VIPAS39,
VPS11, VPS16, VPS18, VPS25, VPS26A, VPS26B, VPS28, VPS29, VPS33A, VPS33B, VPS35, VPS36, VPS37B, VPS39, VPS45, VPS4A, VPS4B, VPS51, VPS52, VRK1, VTA1, VTI1A, WASF2, WASH2P, WASHC2A,
WASHC4, WASHC5, WASL, WDFY1, WDFY3, WLS, XPO4, XPO7, XPOT, YBX1, YIF1A, YKT6, YWHAB, ZFPL1, ZFYVE1, ZW10, ZWILCH, ZWINT

Gene list: CAB39
calcium binding protein 39.  (NCBI Entrez Gene Database, 51719)
Link: http://www.ncbi.nlm.nih.gov/gene/51719
